# purine nucleobase metabolic process

Organism: Canis lupus familiaris
Source: Gene Ontology annotations
Aspect: biological process
Evidence codes: IBA biological aspect of ancestor; IEA electronic annotation

The chemical reactions and pathways involving purine nucleobases, one of the two classes of nitrogen-containing ring compounds found in DNA and RNA, which include adenine and guanine.

Genes annotated directly (2):
- A0A8I3MFT6: involved in, IEA; IBA
- TTR (transthyretin): involved in, IBA; IEA

Genes annotated directly: involved in, IEA (4):
ACP3 ADK PRPS1 UOX

Further genes annotated to more specific terms (9):
A0A8I3NBQ2 URAD APRT XDH HPRT1 GDA PPAT GART ADA

Identifier: GO:0006144
Synonyms: purine base metabolic process; purine base metabolism
Parent terms: is a nucleobase metabolic process; is a purine-containing compound metabolic process
Child terms with annotated genes: purine nucleobase catabolic process (4); purine nucleobase biosynthetic process (7); adenine metabolic process (2); guanine metabolic process (5); hypoxanthine metabolic process (6); xanthine metabolic process (2)
